TG(20:3n6/24:0/22:4(7Z,10Z,13Z,16Z))
Homo sapiens, Harmonizome dataset HMDB Metabolites of Enzymes

Link: http://www.hmdb.ca/metabolites/HMDB53728
Set type: metabolite
Association: protein-metabolite associations by manual literature curation
Measurement: association by literature curation

Genes (34):
MTTP, LIPE, CD36, MGLL, CETP, LIPF, PNLIP, APOB, CPT2, LIPA, MOGAT1, DGAT1, PNPLA3, PNLIPRP1, APOA5, LPL, DGAT2, CPT1A, APOE, APOA1, CPT1B, PNPLA4, APOC3, LIPG, PLB1,
APOA4, MOGAT2, MOGAT3, LIPC, PNLIPRP2, P4HB, SLC27A1, CES1, CEL
